Organism: Saccharomyces cerevisiae S288C
Source: Saccharomyces Genome Database phenotype annotations

Genes whose perturbation gives this phenotype (1):
- CHS1 (chitin synthase CHS1): null, classical genetics PMID:2941152

Phenotype: resistance to chemicals: decreased (polyoxorim)
Parent terms: is a resistance to chemicals: decreased
